Transcription factor: MSANTD1 (Myb/SANT DNA binding domain containing 1)
Species: Homo sapiens
Database: ChEA3 tissue library, cervix
Content: genes co-expressed with the factor in samples of this tissue

Co-expressed genes (300):
PRMT8, RP11-30B1.1, RPL30P12, RP11-368M16.3, RPL5P17, ZCWPW2, RPL5P22, CCL8, EFHC2, RPS3AP43, CXCR3, TXNP4, DEFB1, KCNG4, RPS18P1, CLEC9A, RP11-262M14.2, CLPS, CTD-2036J7.1, RPL31P7, CTD-2347I17.1, TRIM60, AK4P6, OR6K4P, RP11-699A7.1,
TXNP7, GTF3AP2, TRAV12-3, AC002486.2, PPP1R12BP1, HSPE1P18, AC073464.11, RP11-319C21.1, RP11-546B8.5, SERPINI2, CYCSP20, CCL3L1, RP11-883G10.1, RPL3P11, LRTM2, RP11-8P13.1, RPL21P110, RP11-560I19.2, RNASE3, CR1L, AP001258.5, HTR3E, SDHCP4, RGPD4, ST13P11,
RPSAP1, LRRC37A14P, RP4-799P18.5, FAM204BP, CACNG2, ST13P19, HSPD1P2, YES1P1, RP11-555K12.1, RP11-759L5.2, RPL23AP86, RPL36AP45, CXCL10, RP11-113C12.2, TWF1P1, APELA, RSAD2, AC097523.1, RPL12P8, UBA52P8, HNRNPA1P21, PDCD6IPP2, PCDHA10, AC090286.2, RP11-367G18.2,
GBP4, EPSTI1, RPS12P21, PPIAP23, RGS22, RP11-339A7.1, SPATA1, ITPRID1, RP11-403P14.1, HNRNPA3P10, AC006445.7, PRSS55, KLKB1, RPL3P5, SHC1P2, PPM1K, PACRG, RPL23AP59, RPL21P50, SPATA9, EIF4A1P13, RP11-221H10.2, PLA2G2C, CYP2B6, RPL23AP38,
RP11-91P24.1, OSCAR, HSPE1P7, DNAH9, NCF1B, ZG16, CLDN14, RPS12P18, RP11-466F5.4, KLRF1, ERICH6B, FAR2P3, MR1, ST18, AGXT, BTLA, HSP90AB4P, CYP19A1, ABHD1, RPL21P42, SCN4B, RP11-1016B18.1, RUBCN, AL353898.1, UGT2B15,
SLC51A, GIMAP5, ASCL2, WNT3, RP4-701O16.5, CTB-134H23.3, SPESP1, RP3-393E18.1, AC104306.1, ANGPT4, MAEL, TTC39B, SKP1P1, AC073610.5, GPR12, RP11-58E21.1, CCDC157, BZW1P1, AGMO, INTS6L, HESX1, CMKLR1, KIAA1210, CD72, SYCP1,
AC111200.2, CTC-559E9.6, ZSWIM7, CGAS, AL049794.1, GBP1, SRSF12, DHODH, TRGV5, SERPINE3, RPS27AP3, CHST5, SEPTIN14, ATP5F1EP2, IRF8, ZNF527, ZNF321P, CCL16, IDO1, RP11-218F4.2, HMSD, CD209, HYLS1, NT5C3AP1, PSME2P2,
IHO1, RP11-248J23.5, RPS18P13, HNRNPA1P40, CCDC24, MYCT1, RNF180, DLEC1, FAM9C, ETV7, RP11-114M5.1, SLAMF7, TXNP3, ZC3H12D, SLC51B, TNFSF11, AC015688.3, ASPA, CTB-47B11.1, ZSCAN5A, FTH1P16, LRRC37A9P, RP11-229P13.2, TIPE3, LYPD5,
CDH26, NIBAN3, SHLD1, RP11-43P5.1, CCDC30, TREML4, RPL10P1, RP11-383F6.1, CYP21A2, RPS27P29, KCNA7, NPFFR1, LY6G5C, RP11-366M4.2, CATSPERE, PTMAP8, MROH8, HSP90AA2P, BNIP3P37, LDLRAD1, SNX29P2, XXBAC-BCX360G3.2, XXBAC-BPG554J19.2, RP1-228H13.1, CCL7,
WI2-1896O14.1, RPS15AP5, AC002075.4, RP11-365F18.3, RP11-1074O12.1, RAB36, CEP112, RP11-522B15.1, RP11-360D2.2, AC091654.7, ZNF826P, MTND6P18, CPA6, PDZD9, ARHGAP42P5, LRRC56, PCDHA5, FTH1P10, RP11-483K5.2, RP11-392P7.1, RP11-113I24.1, AC145141.1, CACYBPP2, MTMR8, RPL7P23,
APOBEC3G, LRTOMT, AC073055.2, ZNF99, CEACAM3, RP11-624J6.2, RP11-195B21.3, GTF2IRD2, PABIR3, GCNT4, FBXO27, RNASE2, PARP11, AC138645.2, GTF2IRD2P1, RPS18P12, PKNOX1, CCR5, RP11-123M21.2, AC004453.8, CCL22, SNX10, TNFSF14, P2RX3, RP11-266I3.1,
RP11-209A2.1, MDS2, ZNF716, SPINK1, CIART, RP11-290L7.5, AL360294.1, PCDH11X, AF165138.7, SENP2, CD300LF, HNRNPA1P3, DCUN1D3, SAR1B, TMEM106A, PCDHGA8, CD8A, ACTL11P, GPR85, ATF7IP2, PPIAL4E, KBTBD12, VAMP5, RP11-274E7.2, LDHBP1
